Organism: Homo sapiens
Source: Orphanet rare diseases and associated genes

Associated genes (1):
- SERPINA6 (serpin family A member 6): disease-causing germline mutation(s), PMID:12780753

Disease: Corticosteroid-binding globulin deficiency
Corticosteroid-binding globulin deficiency is a rare, genetic, adrenal disease characterized by diminished corticosteroid-binding capacity associated with normal or low plasma corticosteroid-binding globulin concentration and reduced total plasma cortisol levels. Patients typically present chronic pain, fatigue and hypo/hypertension.
Identifier: ORPHA:199247
Parent terms: is a Rare genetic adrenal disease; is a Serpinopathy with loss of serpin function; is a Rare adrenal disease
